Gene list: HARA
Species: Homo sapiens
Database: Harmonizome dataset COSMIC Cell Line Gene CNV Profiles
Description: cell line derived from lung (Cancer Cell Line Encyclopedia)
Set type: cell line
Association: gene-cell line associations by copy number variation of gene across cell lines
Measurement: copy number variation by microarray

High copy number (39):
RAG1 RAG2 TRAF6 IFTAP FJX1 TRIM44 MIR3973 PAMR1 APIP SLC1A2 MIR1343 PDHX CD44 UBBP4 FAM27E5 LINC02693 FLJ36000 USP22 KCNJ12 LINC01563 TMEM11 MAP2K3 DHRS7B CCDC144NL COMMD9
PRR5L LRRC4C CCDC144CP CDRT15L2 ALDH3A1 LGALS9B KRT16P3 SLC47A2 LDLRAD3 SPECC1 ULK2 LOC100287072 AKAP10 ALDH3A2

Low copy number (7):
TBC1D19, KCNIP4-IT1, KCNIP4, OR2T11, OR2T10, CFHR3, CFHR1
